Organism: Homo sapiens
Source: miEAA, GO Annotations indirect mature

microRNAs (40):
- hsa-miR-466
- hsa-miR-1972
- hsa-miR-484
- hsa-miR-1299
- hsa-miR-378a-3p
- hsa-miR-128-3p
- hsa-miR-378b
- hsa-miR-193b-3p
- hsa-miR-3127-3p
- hsa-miR-378f
- hsa-miR-3681-3p
- hsa-miR-4528
- hsa-miR-4638-3p
- hsa-miR-378d
- hsa-miR-1277-5p
- hsa-miR-422a
- hsa-miR-4643
- hsa-miR-24-3p
- hsa-miR-191-5p
- hsa-miR-190a-3p
- hsa-miR-331-3p
- hsa-miR-516b-5p
- hsa-miR-5011-5p
- hsa-miR-4690-5p
- hsa-miR-216a-3p
- hsa-miR-378c
- hsa-miR-92a-3p
- hsa-miR-375-3p
- hsa-miR-1306-5p
- hsa-miR-5706
- hsa-miR-4789-5p
- hsa-miR-4782-5p
- hsa-miR-410-3p
- hsa-miR-296-3p
- hsa-miR-378e
- hsa-miR-378i
- hsa-miR-6756-3p
- hsa-miR-4789-3p
- hsa-miR-378h
- hsa-let-7e-5p

microRNA set: N-acetylglucosamine deacetylase activity (GO:0050119)
